Organism: Sus scrofa
Source: Gene Ontology annotations
Aspect: biological process
Evidence codes: IBA biological aspect of ancestor

Genes annotated directly (3):
- FANCB (FA complementation group B): involved in, IBA
- NIPBL (NIPBL cohesin loading factor): involved in, IBA
- RAD21 (RAD21 cohesin complex component): involved in, IBA

GO term: replication-born double-strand break repair via sister chromatid exchange
The repair of a replication-born double-strand DNA break in which the DNA molecule is repaired using the homologous sequence of the sister chromatid which serves as a template to repair the breaks.
Identifier: GO:1990414
Synonyms: replication-born DSB repair by SCE
Parent terms: is a double-strand break repair via homologous recombination
